mmu-miR-541-5p
Mus musculus, Enrichr library miRTarBase 2017

Set type: experimentally supported targets of a microRNA
Resource: http://mirtarbase.mbc.nctu.edu.tw/

Genes (292):
Ddx52, Mat2a, Snph, Igfbp5, Ndrg4, Pgm2l1, Gabrb3, Nf1, Osbp2, N4bp1, Aldoa, Psd3, Cbx5, Bach1, Kmt5c, Cyb5d2, Snx27, Tef, Glcci1, Rrp1, Rassf4, Sh2d5, Copz1, Stau2, Mims1,
Dpysl5, Erc2, C15ORF41, Wasf2, Slitrk5, Mapk6, Prrc2b, Rnf11, Usp15, Cul4b, Etv5, Gnai1, Stom, Pde10a, Wars2, Adam19, Cacna1e, Plekho2, Tafa1, Clns1a, Chordc1, Rhobtb3, Atp1a2, Apbb3, Ptprd,
Plch1, Abhd13, Nsd3, Ksr2, Cdc42se1, Ubr3, Lrrc58, Alg2, Echdc2, Fam168b, Slc6a6, Napb, Ahcyl2, Il7r, Bach2, Slc22a17, Kcnq2, Kcnma1, Zfp260, Rbm39, Zbtb4, Trhde, Smarcd1, C6ORF120, Mfap3l,
Vezt, Arfgef1, Hmgcll1, Prpf18, Foxk1, Trim67, Pigq, Nedd4l, Lzts3, Ttyh3, Reep2, Abl2, Arhgef12, Cntn1, POM121C, Arpp21, Amot, C17ORF62, Ankib1, Tbl1xr1, Ppm1f, Tubb4a, Tmem60, Asxl2, Extl3,
Acvr1b, Kcnc3, Lsamp, Slc25a18, Celf5, Cox6a1, Scn2a, Pcdhga11, Vhl, Bcl7a, Rnf181, Rbm22, Ina, Scd1, Rnaseh2c, Tjp1, Atg13, Nr2c2, Fmnl2, Zfp2, Nid2, Celf2, Flrt2, Mtcl2, Setd7,
Abce1, Lamc1, Tcp11l1, Gpr137, Csnk1e, Tbc1d5, Zdhhc5, Amigo1, Xpnpep3, Trim25, Mid1ip1, Hsbp1, Ano6, Copg1, Rgs8, GABPAP, Narf, Bcl2l11, Srsf4, Phtf2, Diras2, Fndc9, Gabpb1, Ogdh, Rbbp9,
Snx12, Pcyt1b, H2ax, Myo10, Ttc9c, Cd81, Efna5, Atl3, Cux2, Cep350, Sdc3, Dhps, Rbms2, Traf3, Spag9, Dnmt3a, Srcin1, Pafah1b1, Kcnc2, Ndufs7, Xkr7, Mlec, Myo1c, Grin3a, Trim44,
Phyhip, Bet1l, Paqr8, Ephb1, Pptc7, Nrsn1, Tle4, Wnk1, U2surp, Trank1, Srl, Fam216b, KIAA0355, Ly6e, Syt13, Cpeb2, Tafa2, Bcl2l13, Robo1, Slc31a1, Inava, Zbtb39, Ccnf, R3hdm1, Stac2,
Mink1, Fat3, Dicer1, Nfe2l1, Septin4, Fbxo33, Iglon5, Amph, Arglu1, Kdm6b, Pttg1ip, Pum2, Cdc37l1, Zmiz1, Prrc2c, Tgfbr1, Fbh1, Adgrg1, App, Astn1, Gask1b, Tmem178b, Apba1, Sigmar1, Cds2,
Efnb2, Hcn1, Cfl1, Ndufv1, Rnf14, Paxx, Sv2a, Sema4b, Slc2a13, Rnf5, Zfp445, Ano10, Kif16b, Samhd1, Nalf2, Heatr3, Ets1, Fchsd1, Kmt2c, Nfatc3, C12ORF65, Wwp1, Mtif3, Wnt11, Heca,
Ank2, Map4, Rtn4ip1, Syngr3, Aifm1, Sema4f, Ddn, Vcl, Ppfia1, Lgalsl, Ptprm, Ctsd, Sst, Col4a2, Tmcc1, Camk2a, Syt11, Dennd5b, Klf9, Klf7, Ncs1, Bmp2, Polr3gl, Ip6k1, Oip5,
Abcd1, Slc4a8, Rgma, Faf2, Lmbrd1, Cntnap1, Spock3, Cxadr, Vamp4, Trp53i11, Nsmf, Gng7, Doc2b, Spata2l, Ptpn11, Klhdc7a, Atp1b2
